Organism: Mus musculus (genes given as human orthologs)
Source: Harmonizome dataset MPO Gene-Phenotype Associations
Set type: phenotype
Association: gene-phenotype associations from phenotyping studies of knockout mice
Measurement: association by various assays depending on phenotype

Genes (42):
ARID3A, ASXL1, BCL11A, BCR, CBFB, CDK6, CREBBP, CSF3R, CTC1, CXCL12, ERCC1, ERG, ETV2, FLT3LG, FOXO3, GATA2, HAX1, ID1, IL6ST, JAK3, KAT6A, KMT2A, KMT2E, LIF, LIG4,
MBTD1, MECOM, MPL, MSI2, MYB, MYCN, PCLAF, PRKDC, RAPGEF2, RASSF2, RPL27A, RUNX1, SOX17, SPI1, TACC3, TP53, ZFX

Set: decreased hematopoietic stem cell number
reduced cell count of the multipotent, self-renewing stem cells found in the bone marrow, yolk sac and the fetal liver; HSCs give rise to all the types of both the myeloid and lymphoid cell lineages (Mammalian Phenotype Ontology, MP_0004810)
Link: http://www.informatics.jax.org/searches/Phat.cgi?id=MP:0004810
